Set: ESOPHAGUS (BULK TISSUE)
Species: Homo sapiens
Database: Enrichr library ARCHS4 Tissues
Set type: genes most highly and specifically expressed in a cell line or tissue across uniformly processed public RNA-seq samples
Resource: http://amp.pharm.mssm.edu/archs4

Genes (2316):
A2ML1, A4GALT, AADAC, AADACL2, AADACP1, ABCA10, ABCA12, ABCD1, ABHD16B, ABHD17C, ABHD4, ABHD5, ABLIM1, ABLIM2, ABLIM3, ABO, ABTB2, ABTB3, ACAP3, ACE2, ACER2, ACKR1, ACKR3, ACOT4, ACOX3,
ACP3, ACSM5P1, ACTG2, ACTL10, ACVR1B, ADAD2, ADAM15, ADAM20, ADAM20P1, ADAMTS15, ADAMTS17, ADAMTSL1, ADAMTSL4, ADAMTSL5, ADAT3, ADCK2, ADCK5, ADCY4, ADCY5, ADGRF1, ADGRF2P, ADGRF4, ADGRF5, ADGRG6, ADGRL2,
ADH1A, ADH1C, ADH7, ADIRF, ADORA2B, ADRB2, AFAP1L1, AFAP1L2, AFDN, AFG2B, AGFG2, AGL, AGR2, AGRN, AHNAK, AHNAK2, AIF1L, AJUBA, AK4, AK4P1, AKAP1, AKR1B10, AKR1C1, AKR1C2, AKR1E2,
ALDH1A3, ALDH3A1, ALDH3A2, ALDH3B2, ALDH4A1, ALG1L2, ALOX12, ALOX12B, ALOX15, ALOX15B, ALOXE3, ALS2CL, ALX3, AMER1, AMMECR1, AMOTL1, AMOTL2, AMTN, ANG, ANGPTL4, ANKDD1B, ANKRD18A, ANKRD18B, ANKRD18EP, ANKRD2,
ANKRD20A10P, ANKRD20A11P, ANKRD20A18P, ANKRD20A2P, ANKRD20A4P, ANKRD20A5P, ANKRD20A7P, ANKRD20A9P, ANKRD22, ANKRD30BP3, ANKRD31, ANKRD35, ANKRD37, ANKRD62P1, ANKRD65, ANKS6, ANLN, ANO1, ANO2, ANO8, ANO9, ANXA1, ANXA10, ANXA3, ANXA8,
ANXA8L1, ANXA9, AOC3, AP1M2, APCDD1, APOBEC3B, APOD, AQP1, AQP3, AQP5, AQP7P1, AQP7P2, ARAP2, AREG, ARHGAP10, ARHGAP23, ARHGAP27, ARHGAP32, ARHGAP39, ARHGAP40, ARHGAP42, ARHGEF10L, ARHGEF11, ARHGEF16, ARHGEF19,
ARHGEF25, ARHGEF28, ARHGEF34P, ARHGEF35, ARHGEF37, ARHGEF4, ARHGEF5, ARL13A, ARL14, ARL4D, ARSF, ARSH, ARSI, ARSJ, ASAP2, ASAP3, ASB2, ASPG, ASS1, ASS1P10, ASS1P12, ATE1OSP, ATG4D, ATG9B, ATL2,
ATOSA, ATP10D, ATP11B, ATP12A, ATP13A4, ATP13A5, ATP2C2, ATP4A, ATP4B, ATP6V0A4, ATP6V1B1, ATP6V1C2, ATP8B1, ATXN1L, AVEN, AVPI1, B3GALT4, B3GNT3, B3GNT5, B3GNT8, B4GALNT3, B4GALT2, BACE2, BAG3, BAHD1,
BAIAP2, BAIAP2L1, BAIAP2L2, BARX2, BBOF1, BBOX1, BCAP31P1, BCAP31P2, BCAR1, BCL2L10, BCL2L2, BCL2L2-PABPN1, BCL3, BCL9L, BCO1, BCRP8, BDKRB1, BDKRB2, BEND3P3, BFSP1, BICD2, BICDL2, BIK, BIVM-ERCC5, BLNK,
BMAL2, BMP4, BMP7, BMS1P10, BMS1P11, BMS1P13, BMS1P21, BMS1P22, BMS1P3, BMS1P7, BNC1, BNIP3P39, BNIP3P5, BNIPL, BOC, BOK, BPIFB2, BSPRY, BTBD16, BTBD6, BTC, BTF3P7, BTNL10P, BUB1B-PAK6, C1orf116,
C1orf74, C1QB, C1QC, C1QTNF3-AMACR, C1QTNF7, C1QTNF9B, C1R, C2CD4C, C2CD4D, C7orf57, CA12, CA2, CA3, CAB39L, CACNA1H, CADM4, CALML3, CAMSAP1, CAMSAP3, CANT1, CAPN1, CAPN14, CAPN3, CAPN5, CAPN6,
CAPNS2, CARD10, CARD14, CARD17P, CARD18, CASKIN2, CASP1P2, CASQ2, CAST, CASTOR1, CASZ1, CATSPER3, CAV1, CAV2, CAVIN1, CBLC, CBR1, CBR3, CCDC120, CCDC134, CCDC146, CCDC150P1, CCDC183, CCDC190, CCDC3,
CCDC6, CCDC68, CCDC71, CCDC85C, CCL14, CCL17, CCL21, CCL24, CCL26, CCM2L, CCND1, CCND2P1, CCNO, CCT7P1, CD109, CD164L2, CD177, CD1A, CD1E, CD200R1, CD207, CD24, CD9, CD99P1, CDA,
CDC42BPB, CDC42BPG, CDC42EP1, CDC42EP4, CDC42EP5, CDC50B, CDCP1, CDH1, CDH16, CDH24, CDH26, CDH3, CDH5, CDHR1, CDIPTOSP, CDK3, CDKN2AIP, CDKN2B, CDRT15, CDRT15P1, CDS1, CEACAM1, CEACAM5, CEACAM6, CEACAM7,
CEBPA, CEBPD, CEL, CELSR2, CEMIP, CENPB, CEP170B, CEP295NL, CEP55, CEP72, CERS3, CERS4, CES1P2, CES2, CFAP144, CFB, CFH, CGB7, CGN, CGNL1, CH25H, CHAC1, CHADL, CHL1, CHMP4B,
CHMP4BP1, CHMP4C, CHST3, CIAO2AP2, CICP14, CICP6, CILP, CIMAP2, CITED4, CKMT1A, CKMT1B, CLCA2, CLCA3P, CLCA4, CLDN1, CLDN23, CLDN24, CLDN34, CLDN4, CLDN5, CLDN7, CLDN8, CLEC14A, CLEC18B, CLEC4F,
CLIC3, CLIP4, CLPB, CLTB, CLUH, CMA1, CMTM4, CMYA5, CNFN, CNGA1, CNKSR1, CNOT12, CNOT6LP1, CNTNAP3, CNTNAP3P2, CNTNAP3P5, COBL, COBLL1, COL12A1, COL14A1, COL16A1, COL17A1, COL4A2, COL4A5, COL4A6,
COL6A5, COL7A1, COL8A2, COMTD1, COPZ2, COQ9, COXFA4L2, CPA3, CPA4, CPA6, CPEB2, CPEB3, CPLANE2, CPTP, CRABP2, CRACDL, CRAT, CRB3, CRIP2, CRIPTOP5, CRISP2, CRISP3, CROT, CRYAB, CRYBB3,
CRYBG2, CRYBG3, CSAG3, CSNK2A3, CSPG4, CSPG4P10, CSPG4P11, CST6, CSTA, CSTB, CTAGE15, CTAGE4, CTAGE7P, CTAGE8, CTBP2P8, CTNNBIP1, CTNND1, CTSV, CTTNBP2, CTTNBP2NL, CUBNP2, CUEDC1, CWH43, CXCL1, CXCL17,
CXCR2, CYB561, CYFIP1, CYP11A1, CYP24A1, CYP26B1, CYP2C18, CYP2C19, CYP2E1, CYP2F1, CYP2J2, CYP2S1, CYP2W1, CYP39A1, CYP4B1, CYP4F11, CYP4F12, CYP4F22, CYP4F23P, CYP4F25P, CYP4F29P, CYP4F30P, CYP4F32P, CYP4F35P, CYP4F60P,
CYP4X1, CYP4Z1, CYP4Z2P, CYP51A1P3, CYP7B1, CYSRT1, CYTH3, DAB2IP, DACT2, DAGLA, DAPL1, DAPP1, DBNDD1, DCST1, DCST2, DDI2, DDR1, DEFB1, DEFB109B, DEFB109D, DEGS2, DENND2B, DENND2C, DENND2D, DEPDC1,
DEPTOR, DES, DGCR2, DGKZP1, DHCR24, DHH, DHRS3, DHRS4L1, DHRS9, DHX32, DIO2, DKK1, DKK4, DLG2, DLG3, DLG5, DLK2, DLL1, DLX3, DLX4, DMKN, DMRT2, DMRT3, DMRTA1, DMRTA2,
DNAJA4, DNAJC5, DNASE1L2, DNMBP, DOCK1, DOCK6, DOCK9, DOK4, DPPA2P4, DPT, DQX1, DRC10, DRC4, DSC2, DSG1, DSG3, DSG4, DSP, DTX2, DTX2P1, DUOX1, DUOX2, DUOXA1, DUOXA2, DUSP5,
DUSP7, DUSP9, DUX4L50, DUXAP8, DVL1, DYNC2I2, DZIP1L, E2F8, EBF4, ECM1, EDAR, EDARADD, EDN2, EDN3, EDNRA, EEIG1, EFEMP1, EFNA1, EFNA3, EFNA4, EFNB1, EFNB2, EFS, EGFL6, EGFR,
EGLN3, EHBP1L1, EHD2, EHD3, EHF, EHHADH, EIF1P6, ELF3, ELF4, ELL3, ELMO3, ELOVL1, ELOVL4, EMP1, EMP2, ENDOD1, ENDOG, ENDOU, ENO1P4, ENPP7P3, ENPP7P4, ENPP7P7, ENTPD2, ENTPD3, ENTPD7,
ENTREP1, EPAS1, EPB41L1, EPB41L5, EPGN, EPHA1, EPHA2, EPHB3, EPHX1, EPHX2, EPHX3, EPN2, EPN3, EPPK1, EPS8L1, EPS8L2, ERBB2, ERBB3, ERLEC1P1, ERMP1, ERRFI1, ESPL1, ESPN, ESRP1, ESRP2,
ESRRA, ETHE1, ETNK2, ETV4, EVA1C, EVC, EVC2, EVPL, EVPLL, EXOC6B, EYA2, F11R, F12, FA2H, FAAH2, FABP12, FABP5, FADD, FAM110C, FAM131C, FAM135A, FAM151A, FAM182B, FAM187B2P, FAM25BP,
FAM25EP, FAM25G, FAM27B, FAM27E3, FAM3B, FAM3D, FAM43A, FAM53B, FAM86B2, FAM86FP, FAM86HP, FAM86JP, FAM90A1, FAM90A26, FAM90A2P, FANK1, FAR2P4, FAT1, FAT2, FBF1, FBLN1, FBXL16, FBXL19, FBXL22, FBXO32,
FBXO34, FBXW10B, FBXW4P1, FCGBP, FCHO2, FCN3, FDCSP, FDPSP7, FDXR, FER1L6, FERMT1, FETUB, FGF11, FGFBP1, FGFR2, FGFR3, FHDC1, FHIP1A, FHL5, FHOD3, FKBP4, FKBPL, FLG, FLNB, FLRT1,
FMO1, FMO2, FNDC10, FNDC4, FNTB, FOSL1, FOSL2, FOXA1, FOXC1, FOXD1, FOXD3, FOXE1, FOXF1, FOXF2, FOXI2, FOXN1, FOXQ1, FRAS1, FRG2KP, FRMD6, FRRS1, FSCN2, FSTL4, FTLP10, FTLP14,
FUT2, FUT3, FUT6, FXYD3, FYCO1, FZD1, FZD10, FZD6, GAB1, GABRE, GABRP, GABRQ, GABRR1, GALNT12, GALNT14, GALNT18, GALNT3, GALNT5, GALNT7, GALR2, GAPDHP52, GAPDHS, GAREM1, GAS2L1, GAS6,
GASK1A, GAST, GBP6, GCOM1, GCSHP3, GDF7, GDPD3, GEMIN8P4, GFRA3, GGT6, GGTA1P, GIPC1, GIPC2, GJA1, GJA3, GJA5, GJB2, GJB3, GJB4, GJB5, GJB6, GJD3, GKN1, GKN2, GLI4,
GLS2, GLTP, GLTPD2, GLUD1P6, GMDS, GNA15, GNG12, GNRHR, GOLGA2P10, GOLGA2P7, GOLGA6L9, GPC1, GPD1L, GPD2, GPR143, GPR153, GPR157, GPR39, GPR78, GPR79P, GPR87, GPRC5A, GPRC5D, GPRIN2, GPSM2,
GPT2, GPX2, GPX3, GRAMD1C, GRB7, GRHL1, GRHL2, GRHL3, GRID2IP, GRIFIN, GRIP1, GRPEL2, GRTP1, GSDMC, GSN, GSTT2B, GTF2A1L, GTF2IP14, GTF2IP23, GUCY2C, GUCY2D, GXYLT1P4, GYS2, H1-0, H1-12P,
H2BC11, H2BC4, H2BC7, H2BC9, H2BP2, H3C13, H3C6, H3C7, H3C8, H3P4, H4C4, HAS3, HBEGF, HCAR2, HCAR3, HCG22, HCG4, HCG9P5, HDAC11, HELZ2, HEPHL1, HERC6, HES1, HES2, HES4,
HIP1R, HLF, HMCN1, HMCN2, HMGA1P5, HMGN1P7, HMGN2P20, HMGN2P35, HMGN2P38, HNRNPA1P27, HNRNPA1P33, HNRNPUL2-BSCL2, HOOK1, HOXA1, HOXA2, HOXA3, HOXA4, HOXA5, HOXB1, HOXB2, HOXB3, HOXB4, HOXC12, HOXC13, HOXC4,
HOXC5, HOXC6, HOXD10, HOXD3, HOXD8, HOXD9, HPGD, HPS6, HR, HRAS, HRNR, HS3ST3A1, HS3ST6, HS6ST2, HSD11B2, HSD17B8, HSF4, HSPA12B, HSPA2, HSPB1, HSPB1P1, HSPB8, HSPE1P26, HSPG2, HTR2B,
ID1, IER3, IFFO2, IFI27, IFIH1, IFNE, IFNWP19, IFT70A, IFT70B, IGFBP2, IGFBP4, IGFBP5, IGFBP6, IGFL1P1, IGHA1, IGHA2, IGHE, IGHG4, IGKC, IGLV5-52, IGSF10, IGSF3, IGSF5, IGSF9, IKBKGP1,
IKZF2, IL12A, IL13RA1, IL17RC, IL17RE, IL18, IL19, IL1A, IL1R1, IL1R2, IL1RN, IL20RA, IL20RB, IL22RA1, IL23A, IL33, IL33R, IL34, IL36A, IL36B, IL36G, IL36R, IL36RN, IL4R, IL9R,
ILDR1, IMPA1P1, IMPG1, INAVA, INCENP, INKA1, INMT-MINDY4, INPP1, INPP5A, INPP5J, IPPK, IQANK1, IQCH, IRAG1, IRF6, IRX2, IRX3, IRX4, IRX5, ISM1, ISY1-RAB43, ITGA2, ITGA6, ITGA9, ITGB1BP2,
ITGB4, ITGB5, ITGB6, ITPKC, ITPR3, ITPRIP, ITPRIPL2, IVL, JADE3, JAG1, JAG2, JMJD7, JPH2, JUP, KANK1, KATNIP, KAZN, KCNE2, KCNK1, KCNK15, KCNK5, KCNK7, KCNQ4, KCNS3, KCTD1,
KCTD11, KCTD15, KCTD3, KCTD5, KCTD9, KDF1, KDM4E, KDR, KHNYN, KHSRPP1, KIAA1217, KIAA1671, KIF13B, KIF16B, KIF1C, KIF20A, KIF26A, KIF2C, KIFC1, KIFC2, KIRREL1, KITLG, KLC2, KLF17P2, KLF4,
KLF5, KLF8, KLHDC7A, KLHDC8B, KLHL11, KLHL13, KLHL25, KLHL2P1, KLK1, KLK10, KLK11, KLK12, KLK13, KLK14, KLK4, KLK5, KLK6, KLK7, KLK8, KLRG2, KPNA7, KPRP, KRABD1, KREMEN1, KREMEN2,
KRT1, KRT13, KRT14, KRT15, KRT16, KRT16P1, KRT16P2, KRT16P3, KRT16P6, KRT17, KRT17P1, KRT17P2, KRT17P3, KRT18, KRT18P12, KRT18P13, KRT18P31, KRT18P34, KRT18P4, KRT18P60, KRT19, KRT19P2, KRT2, KRT23, KRT24,
KRT3, KRT31, KRT32, KRT36, KRT38, KRT4, KRT40, KRT5, KRT6A, KRT6B, KRT7, KRT74, KRT75, KRT77, KRT78, KRT79, KRT80, KRT81, KRT86, KRT87P, KRT89P, KRT8P18, KRT8P3, KRT8P38, KRT8P47,
KRT9, KRTAP4-1, KRTCAP3, KRTDAP, LAD1, LAMA3, LAMA5, LAMB2, LAMB3, LAMC2, LARGE2, LCE5A, LCN1P1, LCN2, LCN6, LDC1P, LDHAL6B, LDHAL6FP, LDHD, LEMD1, LEMD2, LGALS3, LGALS7, LGALS7B, LGALS9B,
LGALS9C, LGALSL, LGI3, LGR4, LGR6, LHX3, LHX6, LIFR, LIMK2, LINC00328-2P, LIPF, LIPI, LIPK, LIPM, LLGL2, LMAN1L, LMNA, LMNTD2, LMO7, LMO7DN, LMOD1, LMTK2, LMTK3, LOXL4, LPA,
LPAR1, LPAR3, LPAR5, LRATD1, LRATD2, LRIG3, LRP10, LRP11, LRP4, LRP5, LRRC1, LRRC20, LRRC24, LRRC31, LRRC45, LRRC75B, LRRC8A, LSR, LTB4R, LTB4R2, LTF, LURAP1L, LY6D, LY6G6C, LY6G6D,
LY6K, LYNX1, LYPD2, LYPD3, LYPD6B, LYVE1, LZTS2, MAB21L4, MACROD1, MACROH2A2, MAFB, MAFK, MAGEA11, MAGI3, MAL, MAL2, MALL, MAMDC2, MANEAL, MAOA, MAP3K6, MAP3K9, MAP7, MAPK13, MAPK15,
MAPK7, MAPKBP1, MARCKSL1P1, MARK1, MARK2, MATN2, MBD2, MBLAC1, MBNL3, MBOAT1, MBOAT2, MCC, MCIDAS, MDFI, ME1, MECOM, MED28P3, MED28P7, MEGF6, MEIOSIN, MEMO1P1, MEOX1, MESTP1, MET, METRNL,
METTL24, METTL27, MFN2, MFSD6, MICAL2, MICALL1, MICALL2, MID1, MID2, MINK1, MIPEP, MIPEPP3, MIR1199, MKI67, MKRN2OS, MKRN3, MMP12, MMP14, MMP28, MMRN2, MOB3C, MOXD1, MPP3, MPP7, MPZL2,
MPZL3, MRC2, MREG, MROH2A, MROH3P, MROH6, MRPL35P2, MRPL35P3, MRPS6P2, MSLN, MSLNL, MSMB, MST1P2, MST1R, MT1E, MT1JP, MT1X, MTARC2, MTHFD1P1, MTMR1, MTMR8, MTND4P19, MTND4P20, MTSS2, MTUS1,
MUC1, MUC15, MUC16, MUC20, MUC20P1, MUC21, MUC22, MUC4, MUC5AC, MUC5B, MUCL3, MVK, MXD1, MXRA5, MYCL, MYEOV, MYH14, MYH16, MYL9, MYLK4, MYO1C, MYO1D, MYO1E, MYO1H, MYO5B,
MYO5C, MYO6, MYOC, MYOCD, MYOF, MYZAP, N4BP1, N4BP3, NAB1, NACC1, NAPRT, NAV2, NBEAL2, NBL1, NBPF5P, NCCRP1, NCK2, NCKAP1, NCKAP5, NCOR1P1, NCS1, NDFIP2, NDRG1, NDRG2, NDST1,
NEBL, NECTIN1, NECTIN2, NECTIN4, NET1, NEURL1B, NEURL4, NFIX, NGEF, NGFR, NHS, NHSL3, NIBAN2, NINL, NIPAL1, NIPAL2, NIPAL4, NKX1-2, NKX2-8, NKX3-2, NKX6-1, NLRP10, NLRP3P1, NLRX1, NMU,
NOD2, NOL3, NOP9, NOTCH3, NOXA1, NPAS2, NPM1P25, NPNT, NPR1, NPY4R, NR1D1, NR2E3, NR2F6, NRADDP, NRARP, NRBP2, NRG2, NRTN, NT5C1B, NTF3, NTF4, NTN1, NTRK2, NUDT8, NUP210P3,
NUP62CL, NUTM1, NUTM2A, NUTM2D, NUTM2E, NUTM2G, NXN, NYNRIN, OAS1, OAS3, OCA2, OCRL, ODF4, OGFRL1, OLFML2A, OMP, OPLAH, OR13A1, OR1H1P, OR2A1, OR2A13P, OR2A14, OR2A3P, OR2A42, OR2A7,
OR2C3, OR2I1, OR52H2P, OR52V1P, OR5AH1P, OR5BA1P, OR5BK1P, OR5BT1P, OR6L2P, OR7E14P, OR7E28P, OR7E62P, OR7E7P, OR7E91P, OR7M1P, OR8R1P, OR8T1P, OSBPL5, OSGIN1, OSMR, OTOL1, OTOP2, OTOP3, OTUB2, OVOL1,
OVOL2, OXGR1, P2RX2, P2RY1, P2RY2, P3H2, PABPC4L, PACSIN3, PADI1, PADI3, PAK6, PALB2, PALLD, PALMD, PAOX, PAQR5, PARD3, PARD6G, PARP16, PARP3, PARP4P3, PATJ, PAX1, PAX8, PAX9,
PBK, PCBP2P1, PCDH1, PCDH7, PCDHGA11, PCDHGA9, PCDHGB3, PCDHGB5, PCDHGB7, PCED1CP, PCP4L1, PCSK9, PDCL2, PDLIM1, PDLIM4, PDZD2, PDZK1IP1, PDZRN3, PELI3, PER3, PERM1, PERP, PFN1P3, PGA3, PGA4,
PGA5, PGAP4, PGBD4P3, PGC, PGLYRP3, PGLYRP4, PGM2, PGPEP1L, PHB1P11, PHB1P12, PHETA2, PHF13, PHKA1, PHLDA1, PHLDA2, PHLDA3, PHLDB3, PHYHIP, PI3, PI4K2B, PIK3C2G, PITPNM3, PITX1, PITX2, PKD1P1,
PKDREJ, PKP1, PKP3, PKP4, PLA2G3, PLA2G4A, PLA2G4B, PLA2G4E, PLA2G4F, PLA2R1, PLAAT1, PLAC9, PLAU, PLBD1, PLCB3, PLCD1, PLCH2, PLD1, PLD2, PLEC, PLEK2, PLEKHA6, PLEKHA7, PLEKHF1, PLEKHG1,
PLEKHG3, PLEKHG4, PLEKHG5, PLEKHG6, PLEKHN1, PLIN4, PLP2, PLS1, PLS3, PLSCR4, PLVAP, PLXNA1, PLXNA2, PLXNB1, PLXNB2, PLXNB3, PMCH, PNLIPRP3, POF1B, POLR2MP1, POLR3B, PORCN, POSTN, POU2AF3, POU3F1,
PPFIA3, PPFIBP2, PPIC, PPL, PPM1J, PPP1R13B, PPP1R13L, PPP1R14C, PPP1R26, PPP1R3C, PPP1R3D, PPP2R2C, PPP4R1, PRDM1, PRDM11, PRDM4, PRICKLE2, PRIMA1, PRKCZ, PROM2, PROS1, PROSER2, PRPS1P2, PRR13P1, PRR15L,
PRR5-ARHGAP8, PRRG2, PRRG4, PRRX2, PRSS1, PRSS16, PRSS22, PRSS27, PRSS3, PRSS48, PRSS8, PSAPL1, PSCA, PSG4, PSG9, PSORS1C2, PTCHD3P1, PTGES, PTGFRN, PTGS1, PTHLH, PTK6, PTPN13, PTPN20, PTPN21,
PTPN3, PTPRF, PTPRQ, PTPRU, PWWP2B, PXDC1, PYGB, QRFP, RAB11FIP1P1, RAB11FIP5, RAB23, RAB25, RAB27B, RAB35, RAB38, RAB40A, RAB44, RACGAP1, RAD51AP2, RAET1E, RAET1G, RAET1L, RAI1, RALGDS, RAMP3,
RAPGEF3, RAPGEF5, RAPGEFL1, RARB, RARG, RARS1P1, RASAL1, RASAL2, RASIP1, RASL11A, RASL12, RASSF10, RASSF7, RASSF9, RAVER2, RBAK, RBBP8NL, RBM17P2, RBM20, RBM47, RBP7, RBPMS, RCOR1, RDH12, RECQL4,
RECQL5, REEP4, RELCH, RELL1, REP15, RETSAT, RGS20, RGS5, RGS9BP, RHBDF1, RHBDL2, RHCG, RHOD, RHOT1P1, RHOT1P2, RHOV, RIBC2, RIN1, RIPK3, RIPK4, RNASE7, RND3, RNF126P1, RNF169, RNF183,
RNF19B, RNF222, RNF223, RNF224, RNF225, RNF2P1, RNF32, RNF39, RNPEPL1, RPL23AP10, RPL7AP10, RPL7L1P12, RPP25, RPS12P26, RPS21P4, RPS6KA4, RPS9P1, RPSAP41, RPSAP70, RPSAP72, RPTN, RRAD, RSU1P3, RTKN, RTP1,
RXRA, RYKP1, RYR1, S100A10, S100A11, S100A11P1, S100A12, S100A16, S100A2, S100A3, S100A7, S100A7A, S100A8, S100A9, S100P, S1PR5, SAA1, SAA2-SAA4, SACK1A, SACK1B, SACK1C, SACK1D, SACK1E, SACK1G, SACK1H,
SAMD10, SAMD9, SAPCD2, SASH1, SBF1, SBNO2, SBSN, SCAND3, SCARA3, SCARA5, SCEL, SCGB1A1, SCNN1A, SCNN1B, SCNN1G, SCRIB, SDC1, SDC4, SDCBP2, SDK1, SDR16C5, SDR9C7, SEC14L2, SECTM1, SELE,
SEMA3F, SEMA4A, SEMA4B, SENP3, SEPTIN10, SEPTIN5, SEPTIN8, SERINC2, SERPINB11, SERPINB12, SERPINB13, SERPINB2, SERPINB3, SERPINB4, SERPINB5, SERPINB7, SERPINB8, SERPINF2, SERTAD4, SFN, SFTA2, SGMS2, SH2D1B, SH2D4A, SH3BGRL2,
SH3BP1, SH3BP4, SH3BP5L, SH3D19, SH3GL1, SH3GLB2, SH3PXD2A, SH3PXD2B, SH3RF2, SH3TC1, SHANK3, SHB, SHMT1, SHROOM2, SHROOM3, SIAH2, SIGLEC6, SIM2, SIPA1L2, SIX5, SLAMF6P1, SLC10A3, SLC10A5, SLC10A6, SLC16A11,
SLC16A13, SLC16A14, SLC16A6, SLC16A8, SLC16A9, SLC1A1, SLC20A2, SLC22A15, SLC22A23, SLC22A3, SLC24A3, SLC25A10, SLC25A1P5, SLC25A23, SLC25A43, SLC26A1, SLC26A9, SLC27A2, SLC27A4, SLC27A6, SLC28A3, SLC2A1, SLC2A10, SLC2A12, SLC2A4RG,
SLC2A9, SLC34A1, SLC34A3, SLC35C1, SLC39A2, SLC44A3, SLC44A5, SLC45A4, SLC49A4, SLC4A11, SLC4A9, SLC52A3, SLC5A1, SLC6A11, SLC6A14, SLC6A21P, SLC6A8, SLC6A9, SLC7A1, SLC7A2, SLC7A4, SLC7A5, SLC7A8, SLC9A2, SLC9A3,
SLC9A3P2, SLC9A8, SLC9A9, SLCO2A1, SLCO4A1, SLITRK6, SLK, SLPI, SLURP1, SMAD3, SMAGP, SMARCD2, SMCO2, SMIM10L2B, SMIM2, SMIM5, SMO, SMOC2, SMPD2, SMTN, SMTNL2, SMURF1, SNAI2, SNCG, SNRPGP15,
SNRPGP4, SNX16, SNX18P13, SNX18P2, SNX18P23, SNX18P26, SNX18P3, SNX18P4, SNX18P7, SNX18P8, SNX18P9, SNX24, SNX31, SNX33, SNX7, SNX9, SOCS5P4, SOCS6, SORCS2, SORD, SOSTDC1, SOWAHB, SOWAHC, SOX15, SOX18,
SOX2, SOX21, SOX7, SP5, SP6, SPACA4, SPAG1, SPAG17, SPARCL1, SPATA18, SPATA19, SPDYE17, SPDYE18, SPHK1, SPIN4, SPINK5, SPINK7, SPINK8, SPINT1, SPMAP2, SPNS2, SPR, SPRR1B, SPRR2A, SPRR2D,
SPRR2F, SPRR3, SPSB1, SPTBN2, SPTBN5, SPTSSB, SQOR, SRC, SREBF1, SRMS, SRPX2, SRRM3, SRSF9P1, SRXN1, SRY, SSH3, SSTR5, ST13P11, ST13P15, ST13P20, ST14, ST3GAL4, ST6GALNAC1, ST6GALNAC2, STAB2,
STAP2, STARD5, STEAP1, STEAP3, STK24, STK35, STK39, STN1, STON1-GTF2A1L, STOX2, STRCP1, STRN, STX19, STYK1, SUDS3P1, SULF2, SULT2B1, SUSD2, SUSD4, SVIL, SVIL2P, SYNM, SYNPO2, SYT14P1, SYT8,
SYTL5, TACC2, TACR1, TACR2, TACSTD2, TANC1, TAS1R3, TAX1BP3, TBC1D2, TBC1D29P, TBC1D3L, TBC1D3P5, TBL1Y, TBX3, TC2N, TCAF1P1, TCAF2P1, TCEA3, TCF19, TCF20, TCN1, TCP11L2, TDRD10, TDRD5, TDRD7,
TEAD1, TEAD3, TEAD4, TEC, TEF, TEKT4, TENM2, TENT5B, TET3, TEX101, TFAP2A, TFAP2B, TFAP2C, TFCP2L1, TFF1, TGFA, TGM1, TGM3, TGM5, TGM7, THBD, THBS3, THEM5, THEM6, THSD1,
THSD4, TIAM1, TICAM1, TICRR, TIFA, TIMM9P1, TINAGL1, TINCR, TJP1, TJP2, TJP3, TLCD3A, TLR3, TLR5, TLX1, TM4SF1, TM7SF2, TMBIM1, TMC1, TMCC3, TMCO4, TMEM102, TMEM117, TMEM125, TMEM154,
TMEM171, TMEM184A, TMEM191A, TMEM191B, TMEM238, TMEM238L, TMEM253, TMEM254, TMEM265, TMEM40, TMEM45B, TMEM51, TMEM54, TMEM61, TMEM62, TMEM63B, TMEM63C, TMEM79, TMIE, TMOD3, TMPPE, TMPRSS11A, TMPRSS11B, TMPRSS11BNL, TMPRSS11D,
TMPRSS11E, TMPRSS11F, TMPRSS11GP, TMPRSS13, TMPRSS2, TMPRSS4, TMTC2, TNC, TNFRSF10A, TNFRSF21, TNFSF10, TNFSF18, TNK1, TNNI2, TNNT3, TNPO1P2, TNPO1P3, TNRC18P1, TNS4, TNXB, TOM1L1, TOM1L2, TP53AIP1, TP53I3, TP53INP2,
TP53TG3, TP53TG3D, TP63, TP73, TPBG, TPD52L1, TPPP, TPPP3, TPRG1, TPRN, TPRXL, TPSAB1, TPSB2, TPSD1, TRABD2B, TRBV29OR9-2, TREX2, TRIM16, TRIM17, TRIM26BP, TRIM29, TRIM47, TRIM7, TRIP10, TRIP6,
TRL-AAG2-3, TRPC6, TRPV4, TRPV6, TSKU, TSLP, TSPAN1, TSPAN15, TSPAN9, TSSK1A, TSSK1B, TSSK5P, TST, TTC22, TTC23, TTC39A, TTC9, TTLL11, TTLL12, TUBA3D, TUBB6, TUBB8B, TUBB8P7, TUBBP5, TUFT1,
TWF1, TXNP4, TXNRD3, TYSND1, UBAP1, UBD, UBE2Q2P6, UCN2, UGT1A10, UGT1A4, UGT1A6, UGT1A7, UGT1A8, UGT2B28, UHRF2P1, ULBP2, ULBP3, UNC119B, UNC13B, UNC5B, UNC93A, UNGP3, UPK1A, UPK1B, UPK2,
UPK3B, UPK3BL1, URAHP, USH1G, USP31, USP35, USP43, USP54, USP6NL, VANGL1, VANGL2, VASN, VAV3, VDR, VENTXP6, VGLL1, VIPR1, VIT, VPS13D, VPS37C, VPS9D1, VSIG10L, VSIG2, VSIG8, VSNL1,
VWA1, VWA2, VWA8, VWF, VWFP1, WBP1LP2, WDR24, WFDC12, WFDC5, WHR1B, WLS, WNK4, WNT10A, WNT3A, WNT4, WNT5A, WNT5B, WNT6, WNT7B, WNT9A, WWC1, XDH, XG, XK, XKRX,
YAP1, YBX1P6, YBX2, YOD1, ZBED2, ZBED6, ZBTB12, ZBTB42, ZBTB45P1, ZBTB45P2, ZBTB5, ZBTB7B, ZBTB7C, ZC3H12A, ZDHHC1, ZDHHC11, ZDHHC11B, ZDHHC13, ZDHHC20, ZDHHC5, ZFP41, ZFY, ZFYVE9, ZNF112, ZNF185,
ZNF204P, ZNF205, ZNF219, ZNF282, ZNF29P, ZNF300P1, ZNF304, ZNF316, ZNF324B, ZNF365, ZNF41, ZNF416, ZNF436, ZNF488, ZNF503, ZNF512B, ZNF57, ZNF572, ZNF598, ZNF607, ZNF658B, ZNF703, ZNF705EP, ZNF710, ZNF726,
ZNF727, ZNF736P9Y, ZNF750, ZNF768, ZNF805, ZNF812P, ZNF823, ZNF860, ZNF887P, ZNHIT2, ZNRF2, ZNRF2P1, ZNRF2P2, ZSCAN31, ZSWIM4, ZSWIM5
